# PMC8020666-pnas.2015855118.sd09.xlsx-LPS 4 Chimp DRSG higherRes-Ensemble Gene Id IRF6

Organism: Homo sapiens
Source: Enrichr library Rummagene transcription factors
Set type: gene sets mined from supplementary tables of open-access papers
Resource: https://rummagene.com/

Genes (303):
TMEM175, SCN5A, TAAR1, DCBLD2, ARHGEF4, NAV1, UPP1, ZNF771, CILP2, ATP6V0A1, DLGAP1, SLFN11, PMF1-BGLAP, CXADR, RAB15, DHRS2, MARCHF8, GRK4, S100A5, SLC30A4, RCN2, CADM2, GABRR1, PRIMPOL, IGF1R,
TANC1, MLLT1, SLC12A7, EHF, CHDH, SLC37A1, CENPU, BAG1, KIAA1958, TXNL1, MGAM2, CADM4, SLC8A1, KIF19, CBX1, TGM5, KLHL22, BFSP2, FRMD4B, SPRY1, RCL1, RILP, CACNB2, PYGM, TAMALIN,
PRPF40B, SNN, GNAL, PUS10, ELF5, MBOAT1, NRROS, SLC30A2, FIGN, ABCA7, LMBR1L, OR7C2, CBR1, BTN2A2, PKDCC, PM20D2, DRAP1, EIF5A2, CINP, PRLR, SLC8B1, FERMT2, SLC15A2, JDP2, HOXA3,
IRGQ, TMEM139, PTGES, VIM, CYGB, PLEKHG2, ABCA13, SLC20A1, PKD2L1, NOXRED1, TMEM26, CDK5R1, THBS1, CMTM2, ARG1, GALM, MYO1B, LRRN1, QKI, PAQR4, PSMA1, PDGFB, PNKD, LRTM2, GALNT5,
TSPAN13, ADAT1, NSUN6, SLC6A12, GPAT4, MEIS3P1, TMEM154, PMF1, DAGLA, CYB5R3, ZNF106, CABP4, STEAP1B, MEI1, LONRF3, SCUBE2, PDLIM7, LAT2, RBBP8, FNTB, MPP1, CD59, GPR82, CCSAP, POLR3C,
OLR1, MVD, GATM, GOLGA7, SH2D6, PRRG4, TAF1C, TSPAN15, RAPH1, DDAH2, BTN2A1, FAM110A, RSPH9, GATAD2A, TYMP, SULT1B1, GPRC5C, GDF7, DZIP1L, AP1AR, JPH2, PARVG, TTC23, AGR2, TMC5,
STEAP1, MAML3, ANKRD9, AURKC, MEIS3P2, TREH, HDAC9, CFAP251, CHST7, PHF1, BTN2A3P, RAPGEF4, SLC7A5, MATCAP2, GFOD2, RHOJ, TERF2IP, NXN, VCL, DBN1, TGM3, MASTL, ADGRA3, CYTH4, SPATA13,
EDEM1, DGKQ, EPB41L5, TMEM231, LY75, DMXL2, PHLDB1, CATIP, DSE, EPHB4, MDFIC, SH2D2A, VSIG10, FRMD6, LAMA2, NR2C2AP, MEIS3, GNAT2, ZSWIM4, APOO, SLC25A44, RTF2, HAUS4, SLC16A10, DUOXA2,
ARHGEF11, NBR1, SEC14L2, CLSPN, GNPDA1, NDUFAF6, RTN4RL1, COL8A2, TNK2, ZNF846, PHOSPHO1, CD160, HRH2, INTS15, TOGARAM2, DNAAF8, SH3BP4, NSFL1C, GDE1, DLL1, CREM, CD163, STX11, MGAT3, CD300E,
ARSG, SH2D3C, SH3BP5, TFPI2, KIF26B, FSD1L, PODXL, TLR5, LY75-CD302, OR7C1, PSMB7, GPR34, PLD1, TPST2, MMP14, PSMC3IP, COL1A1, KISS1R, SHOC1, ARG2, STAB1, PDP2, EAF2, GUCY1B1, CA13,
BCLAF3, GCKR, SLFN13, TMCO6, RGS3, C5AR2, SETSIP, SEMA3F, NNMT, PPM1E, AVIL, SLC12A3, RGS10, ZDHHC2, DNAAF3, SLA2, MAPK13, NPHS1, ST6GALNAC5, SET, MAN2A2, EFCAB12, PTGS1, ABI1, KIAA1614,
CELF1, ACY3, ELL2, PTPMT1, TPO, DCTPP1, PRDM8, CYCS, RILPL2, GCNT7, RNPEP, PHLPP1, EDIL3, ATP23, EPB42, COLEC12, CD7, CHURC1-FNTB, CCDC170, IVNS1ABP, ARHGEF19, GAK, FHIP1B, SLC1A2, NSMAF,
SLC66A2, DOT1L, MBD4

Study: PMC8020666
